Organism: Sus scrofa
Source: Gene Ontology annotations
Aspect: molecular function
Evidence codes: IDA direct assay; IEA electronic annotation

Genes annotated directly (2):
- PCK2: enables, IEA
- PCK1: enables, IDA PMID:26792594; IEA

GO term: phosphoenolpyruvate carboxykinase (GTP) activity
Catalysis of the reaction: GTP + oxaloacetate = GDP + phosphoenolpyruvate + CO2.
Identifier: GO:0004613
Synonyms: phosphoenolpyruvate carboxylase (GTP)
Parent terms: is a phosphoenolpyruvate carboxykinase activity
